Gene list: PMC4521181-oncsis201520x8.pdf-50-CSRNP1 CSRNP1
Species: Homo sapiens
Database: Enrichr library Rummagene transcription factors
Study: PMC4521181
Set type: gene sets mined from supplementary tables of open-access papers
Resource: https://rummagene.com/

Genes (82):
EIF2S1, CNGB3, TNFRSF10D, RASD2, PRKY, FOXJ2, NCOA4, TNFRSF10A, XYLT2, DCAF13, HMGN1, ANP32CP, LYPLAL1, ACACA, ALS2, ZNF185, DENND4B, SLC1A5, PLXNA1, DIAPH3, TGM2, PSG9, CEACAM5, BEST2, SLC12A3,
PRIMPOL, AGL, HOXB8, PSG3, PSG1, PPP1R26, FUBP3, TUBG1, TNFRSF10C, PRRT2, ZSCAN12, PLEKHO1, CAV1, PYGO2, TNFRSF10B, CEACAM1, SPHK1, UMPS, WIZ, GRM4, TFAP2A, FZD3, CEACAM6, INTS2, PLK4,
TMEM25, CSNK2B, GRIN2C, PSG8, NMD3, CFAP45, RELCH, ZMYND15, IL17D, PRKX, CEACAM7, PSG4, PLEKHB1, PNPLA3, ANKRD11, ALKAL2, SETD1B, RAB5A, ISLR, FNDC11, HUWE1, PCDHB15, ROS1, PSG7, ANP32A,
PSG6, REC114, ARPP19, CNST, RIBC2, MTMR4, EIF2A
